parkin-mediated stimulation of mitophagy in response to mitochondrial depolarization
Homo sapiens, miEAA, miRPathDB GO Biological process mature

microRNAs (1):
- hsa-miR-17-5p
